Disease: Montreal platelet syndrome
Species: Homo sapiens
Database: DisGeNET, all sources
UMLS: C0398642
Class: Disease or Syndrome

Score below 0.1, mostly text-mined (7):
- C4BPA (complement component 4 binding protein alpha)
- PRNP (prion protein (Kanno blood group))
- PRDX2 (peroxiredoxin 2)
- ABCB6 (ATP binding cassette subfamily B member 6 (LAN blood group))
- CARD14 (caspase recruitment domain family member 14)
- CAPN1 (calpain 1)
- VWF (von Willebrand factor)
